Organism: Drosophila melanogaster
Source: FlyEnrichr library GO Biological Process GeneRIF
Set type: genes linked to the term through PubMed papers that mention both

Genes (17):
Ack, Cdc42, Diap1, dpp, HnRNP-K, Jra, kay, lncRNA:Hsromega, Mmp1, mmy, p38a, p38b, raw, Sec61alpha, shot, tau, tkv

Set: regulation of JNK cascade (GO:0046328)
